# Early Gastric Cancer

Organism: Homo sapiens
Source: Harmonizome dataset DisGeNET Gene-Disease Associations
Set type: disease
Association: gene-disease associations curated from genetic association studies
Measurement: genetic association by data aggregation from genome-wide association and other genetic association studies

Genes (83):
- ACE (angiotensin I converting enzyme)
- AFP (alpha fetoprotein)
- APC (APC regulator of Wnt signaling pathway)
- CCND1 (cyclin D1)
- CD44 (CD44 molecule (IN blood group))
- CDH1 (cadherin 1)
- CDX2 (caudal type homeobox 2)
- CEACAM3 (CEA cell adhesion molecule 3)
- CEACAM5 (CEA cell adhesion molecule 5)
- CEACAM7 (CEA cell adhesion molecule 7)
- CLDN18 (claudin 18)
- CLDN3 (claudin 3)
- CLDN7 (claudin 7)
- CLOCK (clock circadian regulator)
- CNR1 (cannabinoid receptor 1)
- COX8A (cytochrome c oxidase subunit 8A)
- CPOX (coproporphyrinogen oxidase)
- CXCL8 (C-X-C motif chemokine ligand 8)
- DECR1 (2,4-dienoyl-CoA reductase 1)
- ECD (ecdysoneless cell cycle regulator)
- EGFR (epidermal growth factor receptor)
- ERBB2 (erb-b2 receptor tyrosine kinase 2)
- ERGIC1 (endoplasmic reticulum-golgi intermediate compartment 1)
- ESD (esterase D)
- FABP1 (fatty acid binding protein 1)
- FASN (fatty acid synthase)
- GAST (gastrin)
- GDF15 (growth differentiation factor 15)
- GGCT (gamma-glutamylcyclotransferase)
- GKN1 (gastrokine 1)
- GLS (glutaminase)
- GZMM (granzyme M)
- HGF (hepatocyte growth factor)
- IGFBP7 (insulin like growth factor binding protein 7)
- IL10 (interleukin 10)
- IL1RN (interleukin 1 receptor antagonist)
- IL6 (interleukin 6)
- KCNH2 (potassium voltage-gated channel subfamily H member 2)
- KCNQ1 (potassium voltage-gated channel subfamily Q member 1)
- KLRC4-KLRK1 (KLRC4-KLRK1 readthrough)
- KLRK1 (killer cell lectin like receptor K1)
- L1CAM (L1 cell adhesion molecule)
- MDGA2 (MAM domain containing glycosylphosphatidylinositol anchor 2)
- MLH1 (mutL homolog 1)
- MMP2 (matrix metallopeptidase 2)
- MMP9 (matrix metallopeptidase 9)
- MSH2 (mutS homolog 2)
- MT-CO2 (mitochondrially encoded cytochrome c oxidase II)
- MUC16 (mucin 16, cell surface associated)
- MUC2 (mucin 2, oligomeric mucus/gel-forming)
- MYC (MYC proto-oncogene, bHLH transcription factor)
- PCNA (proliferating cell nuclear antigen)
- PER1 (period circadian regulator 1)
- PER2 (period circadian regulator 2)
- PGRMC1 (progesterone receptor membrane component 1)
- PPIA (peptidylprolyl isomerase A)
- PPOX (protoporphyrinogen oxidase)
- PROM1 (prominin 1)
- PSG2 (pregnancy specific beta-1-glycoprotein 2)
- PTEN (phosphatase and tensin homolog)
- PTGS2 (prostaglandin-endoperoxide synthase 2)
- RET (ret proto-oncogene)
- RHOA (ras homolog family member A)
- RHOD (ras homolog family member D)
- RMC1 (regulator of MON1-CCZ1)
- RNF43 (ring finger protein 43)
- ROCK1 (Rho associated coiled-coil containing protein kinase 1)
- RPL6 (ribosomal protein L6)
- RRP1B (ribosomal RNA processing 1B)
- RUNX3 (RUNX family transcription factor 3)
- SLC19A3 (solute carrier family 19 member 3)
- SMAD4 (SMAD family member 4)
- SMUG1 (single-strand-selective monofunctional uracil-DNA glycosylase 1)
- SOX17 (SRY-box transcription factor 17)
- STAT3 (signal transducer and activator of transcription 3)
- TFF1 (trefoil factor 1)
- TFF3 (trefoil factor 3)
- TFRC (transferrin receptor)
- TGFB1 (transforming growth factor beta 1)
- TNF (tumor necrosis factor)
- TP53 (tumor protein p53)
- UNC5C (unc-5 netrin receptor C)
- VEGFC (vascular endothelial growth factor C)

Link: https://www.disgenet.org/browser/0/1/0/C0349530
